Organism: Homo sapiens
Source: Human Phenotype Ontology gene annotations

Genes with this phenotype in their diseases (33):
- ABCC8 (ATP binding cassette subfamily C member 8): Isolated permanent neonatal diabetes mellitus (ORPHA:99885, very frequent)
- ACTA2 (actin alpha 2, smooth muscle): Familial thoracic aortic aneurysm and aortic dissection (ORPHA:91387, occasional)
- AQP2 (aquaporin 2): Arginine vasopressin resistance (ORPHA:223, occasional)
- AVPR2 (arginine vasopressin receptor 2): Arginine vasopressin resistance (ORPHA:223, occasional)
- CTNS (cystinosin, lysosomal cystine transporter): Juvenile nephropathic cystinosis (ORPHA:411634, very rare)
- CYP11A1 (cytochrome P450 family 11 subfamily A member 1): Inherited isolated adrenal insufficiency due to partial CYP11A1 deficiency (ORPHA:289548, very frequent); 46,XY difference of sex development-adrenal insufficiency due to CYP11A1 deficiency (ORPHA:168558, very frequent)
- EFEMP2 (EGF-like fibulin extracellular matrix protein 2): Familial thoracic aortic aneurysm and aortic dissection (ORPHA:91387, occasional)
- ELN (elastin): Familial thoracic aortic aneurysm and aortic dissection (ORPHA:91387, occasional)
- FBN1 (fibrillin 1): Familial thoracic aortic aneurysm and aortic dissection (ORPHA:91387, occasional)
- FOXE3 (forkhead box E3): Familial thoracic aortic aneurysm and aortic dissection (ORPHA:91387, occasional)
- FSHR (follicle stimulating hormone receptor): Ovarian hyperstimulation syndrome (ORPHA:64739, occasional)
- GCK (glucokinase): Isolated permanent neonatal diabetes mellitus (ORPHA:99885, very frequent)
- HEY2 (hes related family bHLH transcription factor with YRPW motif 2): Familial thoracic aortic aneurysm and aortic dissection (ORPHA:91387, occasional)
- INS (insulin): Isolated permanent neonatal diabetes mellitus (ORPHA:99885, very frequent)
- KCNJ11 (potassium inwardly rectifying channel subfamily J member 11): Isolated permanent neonatal diabetes mellitus (ORPHA:99885, very frequent)
- LOX (lysyl oxidase): Familial thoracic aortic aneurysm and aortic dissection (ORPHA:91387, occasional)
- MAT2A (methionine adenosyltransferase 2A): Familial thoracic aortic aneurysm and aortic dissection (ORPHA:91387, occasional)
- MFAP5 (microfibril associated protein 5): Familial thoracic aortic aneurysm and aortic dissection (ORPHA:91387, occasional)
- MYH11 (myosin heavy chain 11): Familial thoracic aortic aneurysm and aortic dissection (ORPHA:91387, occasional)
- MYLK (myosin light chain kinase): Familial thoracic aortic aneurysm and aortic dissection (ORPHA:91387, occasional)
- MYO5B (myosin VB): Microvillus inclusion disease (ORPHA:2290, frequent)
- PDX1 (pancreatic and duodenal homeobox 1): Isolated permanent neonatal diabetes mellitus (ORPHA:99885, very frequent)
- PRKG1 (protein kinase cGMP-dependent 1): Familial thoracic aortic aneurysm and aortic dissection (ORPHA:91387, occasional)
- SMAD2 (SMAD family member 2): Familial thoracic aortic aneurysm and aortic dissection (ORPHA:91387, occasional)
- SMAD3 (SMAD family member 3): Familial thoracic aortic aneurysm and aortic dissection (ORPHA:91387, occasional)
- SMAD4 (SMAD family member 4): Familial thoracic aortic aneurysm and aortic dissection (ORPHA:91387, occasional)
- STAT3 (signal transducer and activator of transcription 3): Isolated permanent neonatal diabetes mellitus (ORPHA:99885, very frequent)
- STX3 (syntaxin 3): Microvillus inclusion disease (ORPHA:2290, frequent)
- TGFB2 (transforming growth factor beta 2): Familial thoracic aortic aneurysm and aortic dissection (ORPHA:91387, occasional)
- TGFB3 (transforming growth factor beta 3): Familial thoracic aortic aneurysm and aortic dissection (ORPHA:91387, occasional)
- TGFBR1 (transforming growth factor beta receptor 1): Familial thoracic aortic aneurysm and aortic dissection (ORPHA:91387, occasional)
- TGFBR2 (transforming growth factor beta receptor 2): Familial thoracic aortic aneurysm and aortic dissection (ORPHA:91387, occasional)
- THSD4 (thrombospondin type 1 domain containing 4): Familial thoracic aortic aneurysm and aortic dissection (ORPHA:91387, occasional)

Phenotype: Hypovolemia
An decrease in the amount of intravascular fluid, particularly in the volume of the circulating blood.
Identifier: HP:0011106
Synonyms: Depleted blood volume
Parent terms: is a Abnormality of blood volume homeostasis
